# CASP7

Organism: Homo sapiens
Source: Harmonizome dataset NURSA Protein-Protein Interactions
Set type: interacting protein
Association: protein-protein associations by co-occurrence of proteins in complexes recovered using IP-MS
Measurement: protein complex by immuno-precipitation followed by mass spectrometry

caspase 7, apoptosis-related cysteine peptidase. This gene encodes a member of the cysteine-aspartic acid protease (caspase) family. Sequential activation of caspases plays a central role in the execution-phase of cell apoptosis. Caspases exist as inactive proenzymes which undergo proteolytic processing at conserved aspartic residues to produce two subunits, large and small, that dimerize to form the active enzyme. The precursor of the encoded protein is cleaved by caspase 3 and 10, is activated upon cell death stimuli and induces apoptosis. Alternatively spliced transcript variants encoding multiple isoforms have been observed for this gene. [provided by RefSeq, May 2012] (NCBI Entrez Gene Database, 840)

Genes (5):
- UBQLN4 (ubiquilin 4)
- DPYSL2 (dihydropyrimidinase like 2)
- DPYSL3 (dihydropyrimidinase like 3)
- PRPF40A (pre-mRNA processing factor 40A)
- SCN2A (sodium voltage-gated channel alpha subunit 2)

Link: http://www.ncbi.nlm.nih.gov/gene/840
